Organism: Homo sapiens
Source: DisGeNET, all sources
Class: Finding

Score 0.1 to 0.3 (29):
ATM, CHRNG, DKC1, FBN1, KRAS, MVK, MYH3, PARN, SMO, TERC, TERT, WRN, TP63, PTDSS1, PMVK, EBP, TINF2, RTEL1, WRAP53, SLC29A3, NOP10, FERMT1, NHP2, SMARCAD1, USB1,
CTC1, TWIST2, ANTXR2, ARL6IP6

Disease: Aplasia/Hypoplasia of the skin
UMLS: C4024737
